Organism: Homo sapiens
Source: Enrichr library Enrichr Users Contributed Lists 2020
Set type: gene lists contributed by users
Resource: https://maayanlab.cloud/Enrichr

Genes (895):
SPRED3, DHRS2, TAS2R43, MAD2L1, AOC2, DLC1, TOP1, SLC19A3, NR1H4, KIAA0040, CIITA, WNT10B, TRIM8, COTL1, SYNJ2, SLIT2, RADIL, FLRT3, FOXA1, LAT2, GRIN2C, CHST15, CCND1, TMEM163, PXN,
ARHGAP31, POU5F1B, PLEK2, LYPD6B, RELL1, ARHGEF2, PDE2A, P2RY1, ERAS, PMCHL1, IL24, COL19A1, PTGS2, BRI3BP, SH3TC2, WNK4, TGFA, NCEH1, SMOC1, SSH1, WWTR1, GPR174, CEACAM6, RBBP8NL, SERPIND1,
CEBPG, DLL4, FOSB, INHBA, SKA3, SPHK1, ZNF697, BCAR3, ADM, SLC4A7, CNIH3, ARNT2, SLC16A6, PRR22, DPYS, PLLP, KCNF1, STC2, GPANK1, TAS2R36, SMAD3, ZCCHC24, FAM209B, PECAM1, ANGPTL2,
RELT, PRKCE, GPR68, MCL1, EGR2, SLCO4A1, NKD1, ALKBH2, GALNT18, KIFC3, PRR15, ARHGAP22, MRTO4, CHAC1, MMP1, MFAP2, ADAMTS9, LPAR1, AREG, EPHA2, FZD1, LPXN, ITGB5, BMP6, ARID3C,
ST3GAL1, PRH2, G0S2, DNAH8, MYH15, IL17RD, IGFBP1, NOP16, CCK, HK2, ALDH1A1, CTNNBIP1, REP15, DPY19L2, HAS2, CABP1, BAIAP2L2, CALML4, AGTR1, RUMY2, CD74, NPAS2, PPAN, KCNH1, RAPH1,
CTPS1, TACC2, TNFRSF10D, RTL1, TNFRSF1B, MLKL, ALK, GSDMC, CPLX2, SORCS3, AP1S2, LDLR, TBL1X, RUMY4, GRAMD1C, MIER2, TAF1A, LHX1, FXYD5, WNT16, MSANTD1, NCMAP, GCKR, TERT, PAG1,
BMPER, ROBO4, RRM2, HRH2, CIMIP2B, IL13RA2, DUSP4, TRMT6, SLC24A2, ATOH7, ACTN1, CMTM7, UTS2, KCTD15, TAS2R31, GDF15, ADAMTS6, STAMBPL1, NECAB2, TRPA1, KIF1A, EFNB1, INSM2, SPRY2, FN1,
HSD11B1, RAPGEF3, ST6GAL2, ANO4, SIX1, FES, ART3, TSEN2, KLRC2, TIPIN, SNAPC1, SHANK1, RRP9, RNF145, PROK2, TESC, FAM163A, CD200, SLAMF9, TRIB1, SERPINE2, SH2D2A, EIF3CL, PSG7, ARHGDIB,
FIGNL1, HOXD13, FRMD4B, ZFP36L2, ITGA6, COL13A1, TWF2, CR1, BCL2, PTCH1, LEF1, GAL, PLA2G7, TMED6, PLK3, TAS2R33, KRT7, DPY19L2P2, TBL1Y, VNN1, MMP8, SIRPB1, BRIX1, GYS2, POLR3G,
RASGRF1, CNKSR2, PNP, ANGPTL4, CD300C, AUNIP, CDC25A, DOK3, NRCAM, CABP7, RUMY1, SH2B3, HAO1, XRCC2, SLC29A1, FGF8, RAPGEF5, CD93, PRNP, UBASH3B, DTL, ARPP21, DKK1, ACOX2, VOPP1,
LRRC8C, NXPH2, HIVEP3, OTUB2, MCM7, PSG9, NETO2, SPRED2, PDCD1LG2, LAMC2, TMEM97, MMP10, TNFRSF10C, FAM209A, TGM2, SLCO2B1, KLHL29, MATN1, ANTXR2, CALB2, ST3GAL5, RNF126, FCER1G, PPARGC1B, RPS6KA5,
SEMA6A, ITGA10, TFAP4, PHLDA1, SERPINB2, MAML3, DDX3Y, EGR1, FOS, SERTAD4, BATF3, SCG2, TFPI2, ITGB2, ADAM8, KLRC4, HMGA1, MANSC4, CD200R1, LYPD3, CD247, CCDC152, CD82, SPRY1, RBMS2,
ABCA17P, LIF, ATOX1, GRIA4, TNFAIP3, TMEM201, TMEM171, ATP1B4, PDP2, LRRC8B, PSG3, FOXG1, POU2F2, MT2A, FCRLB, CD44, PMCHL2, KISS1, EPB41L4B, TGFBR3, NPPC, ESM1, TRPV2, SEMA3D, MLPH,
ANKRD22, EMP1, NET1, WNT7A, CSF2RA, MYO3B, F3, PTX3, DNAH12, POU5F1, TBXAS1, VAT1L, NRG2, STC1, TINAGL1, PCDH19, HLA-DRA, SRPX, SLCO2A1, EGR4, MT1X, RNF148, DRC10, CD200R1L, TRIB2,
SLC22A2, CDCP1, STK17B, IFNGR2, CD53, XKRX, HBEGF, WIPF1, NOG, CXCL2, NDUFAF4, SMAGP, NTM, TTC29, TREX2, ZNF541, TMEM176B, NFE2L3, CPNE5, BRDT, FST, GAP43, MALT1, ZEB1, BCL2L1,
THSD4, RNF152, EN2, RPIA, RNF182, GCSAM, PREX1, DAB1, TBX2, SLC14A1, MEGF11, MFHAS1, DUSP6, RFTN1, ORC6, WT1-AS, KIAA1549L, BACH2, VEGFA, PPP1R15A, HLA-DOA, CEACAM5, ADRB2, C3AR1, PLAUR,
MST1R, CST7, PTPN12, LYAR, MRGPRX3, PDXP, SLC2A3, DUSP2, ADRA2B, ARHGAP12, FAM89A, OR2A7, CDH5, ATP13A4, SYNE3, PSG1, ASAP1, SIGLEC15, HAS3, CXCL3, NLGN4Y, ZNF136, UCN2, NHSL1, LAPTM5,
KCNH4, SLC1A1, ECSCR, WDR43, PRB4, HES1, SLC24A3, TBX3, GIMAP1, ZNF704, GBX2, PMCH, CSMD2, AFAP1, SLC35F2, SLC5A5, FSCN1, MOK, RGS16, STMN2, TFB1M, IL18R1, TM4SF1, CDCA4, DOCK4,
PRB2, ARID5A, NR2E3, UNC5A, VRK1, SDR16C5, IGF2, AURKC, DCBLD2, XDH, LRTM3, SYT13, EIF3C, PEAR1, ITPRIP, LONRF3, SLC47A2, MCTP1, OR2A4, NKD2, PMAIP1, CEP170, ECE2, ZMYND19, LTBP2,
CCM2L, PPAN-P2RY11, PTGER4, GRPR, AKR7A2, GNA15, ADRA1B, ADAM19, AJAP1, HHEX, AEN, SLC43A3, COLEC12, CORO2B, TLR4, PPP1R14C, TFAP2B, RPP25, PGF, NLRP3, GPR4, EFHD2, UCK2, RAB39A, ORM2,
PRH1, TMEM221, PRDM12, RLBP1, BMP2, HOMER3, MAGEB18, MPPED2, TAS2R19, MSX1, GYPC, POP7, SLC25A19, CCND3, RXFP3, LRP8, NLRP10, UHRF1, IER3, KCNQ5, CEACAM1, SAMD3, TSPAN14, RFC3, LEAP2,
PELI2, ZNF667, CD274, MARS2, BNIPL, TSPAN2, TSPAN5, STX1A, FAM186B, MGLL, CITED4, TNFRSF8, SPTB, MTHFD2L, HOPX, PHC2, ANKRD55, SLC24A4, B4GALT6, WT1, SLC8A1, PSG8, RASGEF1B, ADCY1, DUSP7,
PRDM8, HYAL4, CTDSPL, MZB1, TFAP2C, STMN3, DPYSL4, CMKLR1, MRGPRX2, UBN1, N4BP3, GPRC5A, TMX4, KIF21B, KDR, ORM1, PYGB, CHST2, NEDD4L, PLAT, TIMP1, HOXA2, PRB1, ESAM, B3GALT5,
SAV1, NPTX2, TAS2R45, SIRPG, TNFRSF10A, MYO5A, POLR3K, BYSL, FHOD1, TLE3, ITPRIPL1, GPR55, KRI1, TMEM158, TIMP3, NT5E, MANSC1, PAM16, KCNC4, ABCA15P, TAGLN3, PDE4D, PRSS53, TIE1, KLF16,
EHD3, TSPYL3, FOXD2, SULT1B1, ATP6V0A4, SMTN, WDR62, PHF10, NRP1, FOXD1, ATAD3A, SFRP1, FRMD4A, PPP1R16B, MCFD2, CUZD1, CTCFL, MYLK2, ARHGEF28, ETV1, RPGR, DPY19L2P1, EHD1, SMURF2, ITGA2,
LCAT, IL10, EFNA5, TOX2, B3GAT2, GLDC, LPL, IL33R, A4GALT, HIF3A, KCNN4, ADH4, SACK1A, GNG4, INPP5F, MYO10, PALD1, ITGB3, NAV3, IVL, TAS2R50, SYTL5, SNHG15, RGS4, PPARG,
CYB5R2, CD96, PSG6, HMGA2, RAP1GAP2, SHROOM2, IL1R2, ANXA10, RGCC, NRGN, AADAC, FBP1, SOX11, USP43, DUSP5, NPNT, SLC38A1, NAMPT, DNAH11, FOXA2, ATAD3C, APLN, EVI2B, FLI1, ADAMTS3,
FERMT1, ADAMTS17, TCP11, DMRT2, BMX, BCL2L15, MTHFD2, DNMBP, RRS1, ELK3, LCP2, CCL20, KCNJ12, BEST3, DKC1, MAMDC2, SLC1A5, SPAG6, CCDC68, RASA3, STEAP1, KBTBD8, TRABD2B, MAPK13, EML5,
VDR, F2, FZD8, SERTM1, NTSR1, RGMB, ANKLE1, RPS6KA6, HCN1, FJX1, PDGFRA, FOXL1, PCDH9, GALNT14, SLC20A1, CABP4, YRDC, SLN, MYO1E, FOXC2, PITPNC1, UBALD2, CEACAM7, FCER2, EVC2,
CSF2, EPHA4, COL17A1, MAB21L1, ATAD3B, TMEM156, SYN1, HEATR4, B3GNT5, TOMM40, MUC2, CTSW, MTAP, CD209, SH2D1B, IL4R, HHIP, RASGRP3, RUMY3, CLCA3P, ANPEP, ETV4, GTPBP3, TAS2R20, SLC2A14,
KCNJ18, SRSF12, GATA3, LY6K, EIF4EBP1, UBE2T, FHL2, BEND3, KCNQ3, JAG1, PXDN, MFSD2A, DSCC1, CDC42EP2, NCAPH, SLC19A1, SHB, IL12A, ITGB6, MCM10, C2CD2L, COL6A3, SH3RF3, DNER, TNFRSF21,
MPP4, MIR17HG, SLC25A25, BPI, GDNF, TGFBR2, ITGA1, CR1L, TNFSF18, NTRK1, GALM, RASSF8, E2F1, EREG, MNX1, MTMR7, ERRFI1, TNFRSF10B, MET, GPR153, GJB1, MND1, RNF39, ACOT7, SEMA7A,
RHEBL1, TAS2R30, NLGN4X, AKR7L, PLCL1, NPY, TNFSF15, SLC47A1, AKR7A3, CXCL1, TUBE1, MAFF, PAQR9, RELN, SLC6A3, ULBP3, EGR3, OLIG2, ANO1, OPRD1, KHDRBS3, CNTF, CCDC39, DOK7, CDH4,
POU3F2, IRX4, HUS1B, IGF2BP3, EDNRA, SOX7, CALB1, F2RL3, SLC22A1, WDFY2, FMNL3, HTR7, PDE9A, RGS17, TAS2R46, ULBP1, ATP13A2, MEX3A, STEAP1B, ISM1, TEX30, C4BPA, MAP3K9, BCL2A1, PHLDA2,
CDKN2D, MMP9, CDCA5, CCDC86, AMIGO2, ADAMTS18, NEK3, NFIA, MICAL3, TAF4B, HPCAL1, ULBP2, ENC1, QRFPR, CECR2, PAK3, CTSE, TMEM200A, BLM, GFPT2, KLK14, GPR3, KCNRG, VSNL1, ETV5,
FOSL1, MILR1, MSANTD2, SPRY4, AGO2, PRB3, PSG4, RAD21L1, GZMA, ENDOU, PLAU, HOXA3, TPBG, AMOTL1, MRGPRX4, ELFN1, EGFEM1P, COL15A1, TXK, CD22

Gene set: More than 2 fold downmodulated by Tra as compared to DMSO
